Organism: Homo sapiens
Source: Alliance of Genome Resources disease annotations
Evidence codes: IAGP association of genotype and phenotype

Associated genes (1):
- RBM12 (RNA binding motif protein 12): implicated, IAGP

Disease: schizophrenia 19
A schizophrenia that has material basis in heterozygous mutation in the RBM12 gene on chromosome 20q11.
Identifier: DOID:0080281
Synonyms: RBM12-RELATED CONDITION; schizophrenia 19 with or without an affective disorder; SCZD19
Parent terms: is a schizophrenia
